# SUMO1

Organism: Homo sapiens
Source: miEAA, TransmiR Transcription factors precursor

microRNAs (101):
- hsa-mir-579
- hsa-mir-6760
- hsa-mir-548s
- hsa-mir-139
- hsa-mir-648
- hsa-mir-6739
- hsa-mir-555
- hsa-mir-6084
- hsa-mir-12114
- hsa-mir-5697
- hsa-mir-938
- hsa-mir-1914
- hsa-mir-6817
- hsa-mir-5088
- hsa-mir-4640
- hsa-mir-4520-2
- hsa-mir-6877
- hsa-mir-9-2
- hsa-mir-663a
- hsa-mir-6125
- hsa-mir-1909
- hsa-mir-5787
- hsa-mir-6857
- hsa-mir-6755
- hsa-mir-4323
- hsa-mir-6766
- hsa-mir-320b-2
- hsa-mir-4646
- hsa-mir-7111
- hsa-mir-3192
- hsa-mir-147b
- hsa-mir-6751
- hsa-mir-647
- hsa-mir-5009
- hsa-mir-7-3
- hsa-mir-12119
- hsa-mir-6752
- hsa-mir-7106
- hsa-mir-6872
- hsa-mir-181c
- hsa-mir-181d
- hsa-mir-1292
- hsa-mir-1225
- hsa-mir-604
- hsa-mir-9-3
- hsa-mir-6828
- hsa-mir-4748
- hsa-mir-153-1
- hsa-mir-4727
- hsa-mir-4295
- hsa-mir-5094
- hsa-mir-1278
- hsa-mir-4485
- hsa-mir-6794
- hsa-mir-6791
- hsa-mir-455
- hsa-mir-6866
- hsa-mir-3137
- hsa-mir-1181
- hsa-mir-6781
- hsa-mir-10398
- hsa-mir-10396a
- hsa-mir-1180
- hsa-mir-6080
- hsa-mir-5087
- hsa-mir-7974
- hsa-mir-4755
- hsa-mir-548v
- hsa-mir-186
- hsa-mir-4448
- hsa-mir-7843
- hsa-mir-3180-5
- hsa-mir-6769a
- hsa-mir-4424
- hsa-mir-5089
- hsa-mir-3146
- hsa-mir-6878
- hsa-mir-6793
- hsa-mir-6784
- hsa-mir-4695
- hsa-mir-1915
- hsa-mir-6799
- hsa-mir-3691
- hsa-mir-3183
- hsa-mir-638
- hsa-mir-1290
- hsa-mir-1226
- hsa-mir-3128
- hsa-mir-6815
- hsa-mir-1244-1
- hsa-mir-3648-2
- hsa-mir-6874
- hsa-mir-6511b-1
- hsa-mir-5188
- hsa-mir-4447
- hsa-mir-5703
- hsa-mir-4651
- hsa-mir-6505
- hsa-mir-3611
- hsa-mir-4512
- hsa-mir-3615
